RNF40 (Homo sapiens): relations recorded in MSigDB transcription factor motif sets

RNF40 has its expression controlled by CREB1; E4F1; ETS1; ETS2; GTF3A; HNF4A; NRF1; RFX1; RUNX1; SP1; SP3.